# negative regulation of branching involved in ureteric bud morphogenesis

Organism: Mus musculus
Source: Gene Ontology annotations
Aspect: biological process
Evidence codes: IDA direct assay; IEA electronic annotation; IGI genetic interaction; ISO sequence orthology

Any process that decreases the rate, frequency or extent of branching involved in ureteric bud morphogenesis, the process in which the branching structure of the ureteric bud is generated and organized. The ureteric bud is an epithelial tube that grows out from the metanephric duct. The bud elongates and branches to give rise to the ureter and kidney collecting tubules.

Genes annotated directly (2):
- Tacstd2 (tumor-associated calcium signal transducer 2): involved in, IDA PMID:22194864
- Bmp4 (bone morphogenetic protein 4): acts upstream of or within, IGI with Six1 PMID:21281623 | involved in, IDA PMID:15634693; IEA; ISO

Identifier: GO:0090191
Parent terms: is a negative regulation of multicellular organismal process; is a regulation of branching involved in ureteric bud morphogenesis; is a negative regulation of morphogenesis of an epithelium
Regulates: negatively regulates branching involved in ureteric bud morphogenesis
